Organism: Homo sapiens
Source: SMPDB, Enrichment Map gene sets

Genes (22):
SLC37A4, GPI, FBP1, MPC1, BPGM, GALM, LDHA, SLC2A2, GAPDH, HK2, SLC25A11, MDH2, TPI1, ENO1, PGM1, G6PC1, PGAM1, ALDOA, PCK1, PANK1, PGAM2, PC

Pathway: Fructose-1,6-diphosphatase Deficiency
Identifier: SMP0000562
